myopathy with extrapyramidal signs
Homo sapiens, Rat Genome Database disease ontology annotations

A myopathy characterized by early childhood onset of proximal muscle weakness, with development of progressive extrapyramidal motor signs in most patients, and learning disabilities that has material basis in compound heterozygous or homozygous mutation in the MICU1 gene on chromosome 10q22.1.

Identifier: DOID:0111335
Synonyms: MICU1-RELATED CONDITION; MICU1-RELATED DISORDERS; MPXPS; proximal myopathy with extrapyramidal signs
Parent terms: is a autosomal recessive disease; is a myopathy; is a Muscle Weakness
Evidence codes: IAGP association of genotype and phenotype

Genes annotated directly (1):
- MICU1 (mitochondrial calcium uptake 1): IAGP from ClinVar; IAGP from OMIM; IAGP from ClinVar PMID:16199547; 3 more
